H2AC1 (Homo sapiens): relations recorded in curated interaction databases

H2AC1 interacts with ACTC1 (BioGRID) [PMID 30890647]; AGR2 (BioGRID) [PMID 30575818]; ANP32B (BioGRID) [PMID 18039846]; BRD7 (IntAct) [PMID 12489984]; CIT (BioGRID) [PMID 31586073]; DOT1L (BioGRID) [PMID 20431927]; EGFR (IntAct/BioGRID) [PMID 24189400]; EIF4A3 (IntAct/BioGRID) [PMID 23084401]; FANCD2 (BioGRID) [PMID 31180492]; FN1 (IntAct/BioGRID) [PMID 19738201]; GRSF1 (BioGRID) [PMID 32877691]; H2BC1 (IntAct/BioGRID) [PMID 22939629, 27992841]; H2BC10 (IntAct) [PMID 27992841]; H2BC13 (DIP) [PMID 23396353]; H2BC3 (BioGRID) [PMID 22939629]; H2BC4 (IntAct) [PMID 27992841]; H2BC6 (IntAct) [PMID 27992841]; H2BC7 (IntAct) [PMID 27992841]; H2BC8 (IntAct) [PMID 27992841]; H3C1 (IntAct/BioGRID) [PMID 26527279, 27992841]; H3C10 (IntAct/BioGRID) [PMID 26527279, 27992841]; H3C11 (IntAct/BioGRID) [PMID 26527279, 27992841]; H3C12 (IntAct/BioGRID) [PMID 26527279, 27992841]; H3C2 (IntAct/BioGRID) [PMID 26527279, 27992841]; H3C3 (IntAct/BioGRID) [PMID 26527279, 27992841].
H2AC1 interacts with H3C4 (IntAct/BioGRID) [PMID 26527279, 27992841]; H3C6 (IntAct/BioGRID) [PMID 26527279, 27992841]; H3C7 (IntAct/BioGRID) [PMID 26527279, 27992841]; H3C8 (IntAct/BioGRID) [PMID 26527279, 27992841]; H4C1 (IntAct) [PMID 27992841]; H4C11 (IntAct) [PMID 27992841]; H4C12 (IntAct) [PMID 27992841]; H4C13 (IntAct) [PMID 27992841]; H4C14 (IntAct) [PMID 27992841]; H4C15 (IntAct) [PMID 27992841]; H4C16 (IntAct) [PMID 27992841]; H4C2 (IntAct) [PMID 27992841]; H4C3 (IntAct) [PMID 27992841]; H4C4 (IntAct) [PMID 27992841]; H4C5 (IntAct) [PMID 27992841]; H4C6 (IntAct) [PMID 27992841]; H4C8 (IntAct) [PMID 27992841]; H4C9 (IntAct) [PMID 27992841]; HDAC1 (BioGRID) [PMID 24722339]; HDAC2 (BioGRID) [PMID 24722339]; HDAC3 (BioGRID) [PMID 24722339]; HEXIM1 (BioGRID) [PMID 29845934]; HNRNPD (BioGRID) [PMID 26318153]; JUN (IntAct) [PMID 25609649]; KIF20A (BioGRID) [PMID 31586073].
H2AC1 interacts with LARP7 (BioGRID) [PMID 29845934]; MAGOH (IntAct/BioGRID) [PMID 23084401]; MCM2 (BioGRID) [PMID 25963833]; MCM5 (BioGRID) [PMID 25963833]; MEPCE (BioGRID) [PMID 29845934]; METTL14 (BioGRID) [PMID 36597993]; NEDD4L (BioGRID) [PMID 32811647]; NEK4 (IntAct/BioGRID) [PMID 25798074]; NFKB1 (IntAct) [PMID 25609649]; NGB (BioGRID) [PMID 31405213]; NPM1 (BioGRID) [PMID 25349213, 30532072]; OBSL1 (BioGRID) [PMID 24711643]; PARP1 (DIP) [PMID 23396353]; PLK4 (BioGRID) [PMID 27872092]; PML (BioGRID) [PMID 30532072]; PRKACB (BioGRID) [PMID 34244791]; PRKN (BioGRID) [PMID 24244333, 32929329]; RAD18 (BioGRID) [PMID 21858012]; RARA (BioGRID) [PMID 25349213, 30532072]; RBM39 (BioGRID) [PMID 28302793]; RECQL (IntAct/DIP) [PMID 23396353]; RECQL4 (BioGRID) [PMID 29229926]; RPS14 (BioGRID) [PMID 22939629]; RPS4X (BioGRID) [PMID 22939629]; RPSA (BioGRID) [PMID 22939629].
H2AC1 interacts with SENP2 (BioGRID) [PMID 29969578]; SFMBT1 (IntAct) [PMID 17599839]; TFCP2 (BioGRID) [PMID 31501420]; TLE3 (BioGRID) [PMID 28689657]; TRIM67 (BioGRID) [PMID 36215168]; UBC (IntAct) [PMID 20075863]; VIRMA (BioGRID) [PMID 29507755]; XRCC5 (DIP) [PMID 23396353]; XRCC6 (DIP) [PMID 23396353]; YAP1 (BioGRID) [PMID 31501420].
H2AC1 is in a complex with CENPA (CORUM) [PMID 27499292]; CENPB (CORUM) [PMID 27499292]; CENPC (CORUM) [PMID 27499292]; CENPH (CORUM) [PMID 27499292]; CENPI (CORUM) [PMID 27499292]; CENPL (CORUM) [PMID 27499292]; CENPN (CORUM) [PMID 27499292]; CENPT (CORUM) [PMID 27499292]; H2BC3 (CORUM) [PMID 27499292]; H4C1 (CORUM) [PMID 27499292]; H4C11 (CORUM) [PMID 27499292]; H4C12 (CORUM) [PMID 27499292]; H4C13 (CORUM) [PMID 27499292]; H4C14 (CORUM) [PMID 27499292]; H4C15 (CORUM) [PMID 27499292]; H4C16 (CORUM) [PMID 27499292]; H4C2 (CORUM) [PMID 27499292]; H4C3 (CORUM) [PMID 27499292]; H4C4 (CORUM) [PMID 27499292]; H4C5 (CORUM) [PMID 27499292]; H4C6 (CORUM) [PMID 27499292]; H4C8 (CORUM) [PMID 27499292]; H4C9 (CORUM) [PMID 27499292]; HJURP (CORUM) [PMID 27499292]; RSF1 (CORUM) [PMID 27499292].
H2AC1 is in a complex with SSRP1 (CORUM) [PMID 27499292]; SUPT16H (CORUM) [PMID 27499292].